Phenotype: chemical compound accumulation: decreased (glutamine)
Species: Saccharomyces cerevisiae S288C
Database: Saccharomyces Genome Database phenotype annotations
Parent terms: is a chemical compound accumulation: decreased

Genes whose perturbation gives this phenotype (60):
- CKA2 (casein kinase 2 catalytic subunit CKA2): null, systematic mutation set PMID:27693354
- MDM10 (Mdm10p): null, systematic mutation set PMID:27693354
- BRE5 (Bre5p): null, systematic mutation set PMID:27693354
- YNL226W: null, systematic mutation set PMID:27693354
- LRP1 (Lrp1p): null, systematic mutation set PMID:27693354
- HTD2 (hydroxyacyl-thioester dehydratase HTD2): null, systematic mutation set PMID:27693354
- LAT1 (dihydrolipoyllysine-residue acetyltransferase): null, systematic mutation set PMID:27693354
- GSH2 (glutathione synthase): null, systematic mutation set PMID:27693354
- MRPS5 (mitochondrial 37S ribosomal protein uS5m MRPS5): null, systematic mutation set PMID:27693354
- YBR221W-A (uncharacterized protein): null, systematic mutation set PMID:27693354
- SRB2 (Srb2p): null, systematic mutation set PMID:27693354
- GCV3 (glycine decarboxylase subunit H): null, systematic mutation set PMID:27693354
- ILM1 (Ilm1p): null, systematic mutation set PMID:27693354
- DBP7 (putative ATP-dependent RNA helicase): null, systematic mutation set PMID:27693354
- PMR1 (Ca(2+)/Mn(2+)-transporting P-type ATPase PMR1): null, systematic mutation set PMID:27693354
- HHY1 (Hhy1p): null, systematic mutation set PMID:27693354
- FLC1 (flavin adenine dinucleotide transporter): null, systematic mutation set PMID:27693354
- LEU3 (leucine-responsive transcriptional regulator LEU3): null, systematic mutation set PMID:27693354
- MPC2 (mitochondrial pyruvate carrier): null, systematic mutation set PMID:27693354
- GON7 (chromatin DNA-binding EKC/KEOPS complex subunit GON7): null, systematic mutation set PMID:27693354
- RPL11B (60S ribosomal protein uL5 RPL11B): null, systematic mutation set PMID:27693354
- RTG2 (Rtg2p): null, systematic mutation set PMID:27693354
- RGP1 (Rgp1p): null, systematic mutation set PMID:27693354
- PDX1 (Pdx1p): null, systematic mutation set PMID:27693354
- GLO3 (ADP-ribosylation factor GTPase-activating protein): null, systematic mutation set PMID:27693354
- YRR1 (Yrr1p): null, systematic mutation set PMID:27693354
- LIP2 (lipoyl(octanoyl) transferase LIP2): null, systematic mutation set PMID:27693354
- AIM22 (putative lipoate--protein ligase): null, systematic mutation set PMID:27693354
- MAP1 (methionine aminopeptidase MAP1): null, systematic mutation set PMID:27693354
- MTM1 (Mtm1p): null, systematic mutation set PMID:27693354
- GLN3 (nitrogen-responsive transcriptional regulator GLN3): null, systematic mutation set PMID:27693354
- GCV2 (glycine decarboxylase subunit P): null, systematic mutation set PMID:27693354
- LPD1 (dihydrolipoyl dehydrogenase): null, systematic mutation set PMID:27693354
- IKI3 (Elongator subunit IKI3): null, systematic mutation set PMID:27693354
- LYS20 (homocitrate synthase LYS20): null, systematic mutation set PMID:27693354
- PHO85 (cyclin-dependent serine/threonine-protein kinase PHO85): null, systematic mutation set PMID:27693354
- NPR3 (Npr3p): null, systematic mutation set PMID:27693354
- YPL080C (uncharacterized protein): null, systematic mutation set PMID:27693354
- VPS5 (sorting nexin 1): null, systematic mutation set PMID:27693354
- REX2 (Rex2p): null, systematic mutation set PMID:27693354
- CEM1 (fatty acid synthase CEM1): null, systematic mutation set PMID:27693354
- PDA1 (pyruvate dehydrogenase (acetyl-transferring) subunit E1 alpha): null, systematic mutation set PMID:27693354
- RBS1 (Rbs1p): null, systematic mutation set PMID:27693354
- OAC1 (Oac1p): null, systematic mutation set PMID:27693354
- SPT8 (SAGA complex subunit SPT8): null, systematic mutation set PMID:27693354
- HUR1 (Hur1p): null, systematic mutation set PMID:27693354
- GSF2 (Gsf2p): null, systematic mutation set PMID:27693354
- SCH9 (serine/threonine protein kinase SCH9): null, systematic mutation set PMID:27693354
- ADH3 (alcohol dehydrogenase ADH3): null, systematic mutation set PMID:27693354
- OCA1 (putative tyrosine protein phosphatase OCA1): null, systematic mutation set PMID:27693354
- FLX1 (flavin adenine dinucleotide transporter FLX1): null, systematic mutation set PMID:27693354
- RTG3 (Rtg3p): null, systematic mutation set PMID:27693354
- SHE4 (She4p): null, systematic mutation set PMID:27693354
- PTC1 (type 2C protein phosphatase PTC1): null, systematic mutation set PMID:27693354
- HUL4 (putative E3 ubiquitin-protein ligase HUL4): null, systematic mutation set PMID:27693354
- MSC7 (meiotic recombination directing protein): null, systematic mutation set PMID:27693354
- HFA1 (acetyl-CoA carboxylase HFA1): null, systematic mutation set PMID:27693354
- SPT3 (transcriptional regulator SPT3): null, systematic mutation set PMID:27693354
- RSC1 (RSC subunit protein RSC1): null, systematic mutation set PMID:27693354
- CRD1 (cardiolipin synthase): null, classical genetics, intracellular levels of glutamine reduced by 61.21% relative to wt PMID:31672571
